Organism: Homo sapiens
Source: Human Phenotype Ontology gene annotations

Genes with this phenotype in their diseases (15):
- ABCC8 (ATP binding cassette subfamily C member 8): Autosomal dominant hyperinsulinism due to SUR1 deficiency (ORPHA:276575, very frequent)
- ACADVL (acyl-CoA dehydrogenase very long chain): Very long chain acyl-CoA dehydrogenase deficiency (ORPHA:26793, occasional)
- AKT2 (AKT serine/threonine kinase 2): Hypoinsulinemic hypoglycemia and body hemihypertrophy (ORPHA:293964, very frequent)
- CPT1A (carnitine palmitoyltransferase 1A): carnitine palmitoyl transferase 1A deficiency (OMIM:255120, 1/1)
- CPT2 (carnitine palmitoyltransferase 2): Carnitine Palmitoyltransferase II Deficiency, Infantile (OMIM:600649, 1/1); Carnitine palmitoyl transferase II deficiency, severe infantile form (ORPHA:228305, occasional); Carnitine palmitoyl transferase II deficiency, neonatal form (ORPHA:228308, frequent)
- DOLK (dolichol kinase): DK1-congenital disorder of glycosylation (OMIM:610768, 1/4)
- GCK (glucokinase): Congenital glucokinase-related hyperinsulinism (ORPHA:79299, very frequent)
- HADH (hydroxyacyl-CoA dehydrogenase): 3-hydroxyacyl-CoA dehydrogenase deficiency (OMIM:231530); Hyperinsulinism due to short chain 3-hydroxylacyl-CoA dehydrogenase deficiency (ORPHA:71212, very frequent)
- HADHA (hydroxyacyl-CoA dehydrogenase trifunctional multienzyme complex subunit alpha): Long chain 3-hydroxyacyl-CoA dehydrogenase deficiency (ORPHA:5, very frequent); Mitochondrial trifunctional protein deficiency (ORPHA:746, frequent); mitochondrial trifunctional protein deficiency 1 (OMIM:609015)
- HADHB (hydroxyacyl-CoA dehydrogenase trifunctional multienzyme complex subunit beta): Mitochondrial trifunctional protein deficiency (ORPHA:746, frequent)
- HNF1A (HNF1 homeobox A): Hyperinsulinism due to HNF1A deficiency (ORPHA:324575, frequent)
- HNF4A (hepatocyte nuclear factor 4 alpha): Congenital hyperinsulinism due to HNF4A deficiency (ORPHA:263455, very frequent)
- KCNJ11 (potassium inwardly rectifying channel subfamily J member 11): Autosomal dominant hyperinsulinism due to Kir6.2 deficiency (ORPHA:276580, very frequent)
- SLC25A20 (solute carrier family 25 member 20): Carnitine-acylcarnitine translocase deficiency (ORPHA:159, very frequent)
- UCP2 (uncoupling protein 2): Hyperinsulinism due to UCP2 deficiency (ORPHA:276556, very frequent)

Phenotype: Hypoketotic hypoglycemia
A decreased concentration of glucose in the blood associated with a reduced concentration of ketone bodies.
Identifier: HP:0001985
Synonyms: Hypoglycemia, hypoketotic
Parent terms: is a Hypoglycemia
